GO term: complement activation, classical pathway
Species: Sus scrofa
Database: Gene Ontology annotations
Description: Any process involved in the activation of any of the steps of the classical pathway of the complement cascade which allows for the direct killing of microbes, the disposal of immune complexes, and the regulation of other immune processes.
Identifier: GO:0006958
Synonyms: complement cascade, classical pathway
Parent terms: is a complement activation; part of humoral immune response mediated by circulating immunoglobulin
Aspect: biological process
Evidence codes: IBA biological aspect of ancestor; IEA electronic annotation; ISS sequence or structural similarity

Genes annotated directly (5):
- C1QA (complement C1q A chain): involved in, IBA; IEA
- C1QC (complement C1q C chain): involved in, IBA; IEA
- C1S (complement C1s): involved in, IEA
- C3 (complement C3): involved in, ISS
- C5 (complement C5): involved in, ISS

Genes annotated directly: involved in, IBA (7):
- A0A8W4F8U6
- A0A5G2QXT5
- A0A8W4FJA1
- A0A8W4FC15
- A0A286ZJZ7
- A0A286ZJL9
- IGHM
